Organism: Macaca mulatta
Source: Gene Ontology annotations
Aspect: biological process
Evidence codes: IBA biological aspect of ancestor; IEA electronic annotation

Genes annotated directly (3):
- INPP5K (inositol polyphosphate-5-phosphatase K): involved in, IEA
- INSR (insulin receptor): involved in, IEA
- AKT1 (AKT serine/threonine kinase 1): involved in, IEA

Genes annotated directly: involved in, IBA (7):
- PPP1R3G (protein phosphatase 1 regulatory subunit 3G)
- PPP1R3E (protein phosphatase 1 regulatory subunit 3E)
- PPP1R3F (protein phosphatase 1 regulatory subunit 3F)
- PPP1R3C (protein phosphatase 1 regulatory subunit 3C)
- PPP1R3D (protein phosphatase 1 regulatory subunit 3D)
- PPP1R3B (protein phosphatase 1 regulatory subunit 3B)
- PPP1R3A (protein phosphatase 1 regulatory subunit 3A)

Further genes annotated to more specific terms (15):
AKT2, DYRK2, ENPP1, EPM2AIP1, ERF, GCK, GSK3A, GSK3B, IGF1, INS, IRS1, IRS2, PASK, PPP1CA, PTH

GO term: regulation of glycogen biosynthetic process
Any process that modulates the frequency, rate or extent of the chemical reactions and pathways resulting in the formation of glycogen.
Identifier: GO:0005979
Synonyms: regulation of glycogen anabolism; regulation of glycogen biosynthesis; regulation of glycogen formation; regulation of glycogen synthesis
Parent terms: is a regulation of glucan biosynthetic process; is a regulation of glycogen metabolic process
Regulates: regulates glycogen biosynthetic process
Child terms with annotated genes: negative regulation of glycogen biosynthetic process (6); positive regulation of glycogen biosynthetic process (12)
